Organism: Mus musculus
Source: miEAA, GO Annotations indirect mature

microRNAs (31):
- mmu-miR-24-3p
- mmu-miR-466i-3p
- mmu-miR-758-3p
- mmu-miR-466q
- mmu-miR-15a-5p
- mmu-miR-665-3p
- mmu-miR-466m-3p
- mmu-miR-181a-5p
- mmu-miR-340-5p
- mmu-miR-669f-3p
- mmu-miR-706
- mmu-miR-539-3p
- mmu-miR-297a-5p
- mmu-miR-1195
- mmu-miR-466f-3p
- mmu-miR-694
- mmu-miR-208a-5p
- mmu-miR-34b-5p
- mmu-miR-329-3p
- mmu-miR-362-3p
- mmu-miR-451a
- mmu-miR-491-5p
- mmu-miR-3089-5p
- mmu-miR-466o-3p
- mmu-miR-103-3p
- mmu-miR-876-5p
- mmu-miR-425-5p
- mmu-miR-3095-5p
- mmu-miR-873a-5p
- mmu-miR-466l-3p
- mmu-miR-381-3p

microRNA set: regulation of insulin receptor signaling pathway (GO:0046626)
